Elg1 RFC-like complex
Aspergillus nidulans FGSC A4, Gene Ontology annotations

A pentameric replication factor C (RLC) complex, which unloads the DNA polymerase processivity factor proliferating cell nuclear antigen (PCNA) from chromatin and has roles in telomere length regulation and other aspects of genome stability. In Saccharomyces the subunits are known as Elg1p, Rfc2p, Rfc3p, Rfc4p, and Rfc5p.

Identifier: GO:0031391
Synonyms: Elg1-RFC; Elg1-RLC; RFC (Elg1)
Parent terms: is a catalytic complex; part of chromosome
Aspect: cellular component
Evidence codes: IBA biological aspect of ancestor; IEA electronic annotation

Genes annotated directly (4):
- ANIA_02969 (replication factor C subunit 2): part of, IEA
- ANIA_06300 (replication factor C subunit 5): part of, IBA; IEA
- ANIA_08064 (replication factor C subunit 3): part of, IBA; IEA
- ANIA_06517 (replication factor C subunit 4): part of, IBA; IEA
